Organism: Homo sapiens
Source: ChEA3, ENCODE ChIP-seq library
Content: genes bound by the factor in one ENCODE ChIP-seq experiment

Putative targets (1148):
AAGAB, AAMP, AARS1, ABCA7, ABCB8, ABHD11, ABHD17B, ABHD2, ABL1, ACAP2, ACER2, ACLY, ACOT8, ACTB, ACTL6A, ACTN1, ACTR1A, ACTR3, ACVR1, ADAMTS3, ADD1, ADGRF3, ADGRL1, AEN, AFMID,
AGFG2, AGPAT1, AHCYL2, AIFM1, AIM2, AK2, AKAP8, AKAP8L, AKR1E2, AKTIP, ALDOC, ALG11, ALKBH5, ALKBH7, AMD1, ANKHD1, ANKHD1-EIF4EBP3, ANKMY2, ANKRD11, ANKRD13A, ANKRD16, ANKRD27, ANKRD39, ANKRD54, ANP32A,
ANP32E, AP2A1, AP3B1, AP3D1, AP3M2, AP3S1, AP4B1, APOLD1, APOM, ARAF, ARF1, ARHGAP21, ARHGAP33, ARHGEF10, ARID1A, ARID4A, ARID5A, ARL16, ARL4A, ARL6IP1, ARL6IP6, ARRDC3, ARRDC4, ARVCF, ASF1B,
ASPM, ASPSCR1, ATF4, ATF7, ATG12, ATP5F1B, ATP5IF1, ATP5MC1, ATP5PD, ATP6AP1, ATP7B, ATRIP, ATXN1L, ATXN7L2, AURKAIP1, BABAM1, BAG1, BAZ1B, BBS12, BBX, BCAS3, BCL2L1, BCL6, BHLHE40, BLOC1S3,
BPGM, BPNT1, BRIP1, BRPF1, BRWD1, BSDC1, BTBD19, BTD, BUB1, BYSL, BZW2, C5AR2, CA5B, CABIN1, CALM2, CALM3, CALR, CAMTA1, CANX, CAPS2, CASKIN2, CASZ1, CAT, CBX3, CBX5,
CBX8, CCDC12, CCDC146, CCDC159, CCDC61, CCNF, CCNG1, CCNG2, CCNL2, CCT3, CCT6A, CCT6A2P, CCT7, CD46, CD55, CDC45, CDCA2, CDCA3, CDIPT, CDK12, CDK2AP2, CDK5RAP3, CDKN3, CDON, CDR2,
CENPA, CENPM, CENPN, CENPO, CENPU, CEP131, CEP152, CEP85L, CEP89, CETN3, CETN4P, CHAF1A, CHAF1B, CHCHD6, CHD6, CHD8, CHEK2, CHMP5, CHP1, CISD1, CISH, CITED2, CKAP5, CKS1B, CLDND2,
CLSPN, CLTC, CLTCL1, CNEP1R1, CNOT1, CNOT3, CNOT6, CNPY3, COG5, COPE, COPS4, COPZ1, COQ8A, COTL1, COX6B1, CPEB4, CPSF3, CREB3L2, CREB3L3, CREB3L4, CRNDE, CRYZL1, CSKMT, CTDSP2, CTNNB1,
CTNS, CTTNBP2NL, CUL2, CYB5B, CYB5R5, CYLD, CYP1A1, CYP2R1, CYP51A1, CYTH2, DBI, DCAF11, DCAF15, DCAF6, DCAF7, DCLRE1B, DCP2, DCTN4, DCUN1D4, DDA1, DDOST, DDX20, DDX39A, DDX49, DDX59,
DENND4A, DERL3, DGCR8, DHDDS, DHODH, DHX38, DKKL1, DMXL1, DNAJB2, DNAJB4, DNAJB5, DNAJC9, DNM2, DNPEP, DOLPP1, DPF1, DPP9, DR1, DRAP1, DRC10, DRC3, DRC9, DROSHA, DSTYK, DTWD1,
DUS3L, DUS4L, DUSP1, DUSP7, DYNLT4, E2F6, EARS2, EEF1A1, EEF1AKMT3, EEF1D, EEF1E1, EFCAB11, EFCAB14, EIF2AK3, EIF2B4, EIF4A1, EIF5, ELAVL3, ELL, ELMO2, ELOVL6, ELP2, ELP4, EMD, EMG1,
EML2, ENO1, ENO1-AS1, ENSA, EPB41, EPM2AIP1, EPS15, ERCC2, ERICH1, ESRRA, ETFB, ETV1, ETV5, EVI5L, EXD1, EXPH5, FABP5P3, FAH, FAM117A, FAM53C, FANCF, FANCM, FASTKD3, FBH1, FBXL19,
FBXL19-AS1, FBXO11, FBXO24, FBXO5, FCHO1, FDFT1, FDXR, FER, FGD6, FH, FHIT, FIZ1, FKBP14, FKBP3, FKBP8, FLAD1, FLYWCH1, FNDC3B, FOXK2, FOXO3, FOXRED1, FRYL, G3BP1, G6PD, GADD45B,
GATAD2A, GATAD2B, GBA1, GBA1LP, GCDH, GCLC, GDAP1, GET3, GGCT, GHDC, GINS4, GLCCI1, GLCE, GLI1, GLRX5, GOLGA2, GOLM2, GOLT1B, GOT1, GP1BB, GPR108, GPR137C, GPX4, GRK6, GRM2,
GRN, GSK3B, GTF2IRD2B, GTF3C5, GTPBP1, GUSBP2, GYPE, GYS1, H1-2, H2AC11, H2AC12, H2AC15, H2AC17, H2AC4, H2AC6, H2AC8, H2AX, H2AZ2, H2BC11, H2BC12, H2BC15, H2BC17, H2BC4, H2BC8, H3-3B,
H3C2, H4C3, HABP4, HACL1, HAUS8, HBP1, HCG25, HDAC6, HEATR5A, HECTD3, HES1, HEXIM1, HEXIM2, HGS, HIBADH, HINFP, HIRA, HJURP, HLTF, HMG20B, HMGA1, HMGB2, HMX3, HNRNPA1, HNRNPA1P10,
HNRNPA2B1, HNRNPAB, HNRNPC, HNRNPK, HNRNPR, HNRNPU, HNRNPUL2, HNRNPUL2-BSCL2, HOMEZ, HS3ST3B1, HSCB, HSP90AB1, HSP90B1, HSPA1L, HSPA5, HSPA8, HSPB6, HSPD1, HSPE1, HSPE1-MOB4, HSPG2, HTT, HTT-AS, HYAL2, HYCC1,
HYCC2, IARS1, IARS2, IBA57, IBTK, ICE1, ID2, IGF2BP3, IGSF8, ILF2, IMMP1L, IMMP2L, IMPA2, INAFM1, ING1, INHA, INKA2, INO80C, INSR, INTS10, INTS3, INTS4, IPMK, IQCH, ISOC2,
ITGB1BP1, ITSN1, JPT2, JUND, JUP, KANSL2, KANSL3, KAT6B, KAT7, KATNB1, KCNAB2, KCNJ11, KCNJ4, KCNQ1OT1, KCTD2, KCTD20, KCTD5, KCTD9, KDELR1, KDM3A, KDM4A, KDM4B, KDSR, KHSRP, KIAA0319L,
KIF14, KIF1B, KLF13, KLF6, KLHDC10, KLHL25, KLHL26, KLLN, KMT2A, KMT2C, KMT2E, KMT2E-AS1, KMT5A, KMT5C, KPNB1, LAGE3, LAMB2, LAPTM4A, LCA5, LENG1, LENG9, LIN37, LINC00240, LINC00273, LMAN2L,
LMLN, LMNB1, LNPEP, LNX2, LRATD2, LRCH4, LRRC45, LSM14B, LSR, LYNX1, LYST, MACO1, MAEA, MAF1, MALAT1, MAML3, MAP3K11, MAPKAPK3, MARCHF8, MAT2A, MATCAP1, MBOAT2, MBOAT7, MBTD1, MCM3,
MDC1, MEAK7, MECP2, MED19, MED20, MED24, MEMO1, MEPCE, METTL1, METTL17, MFAP3L, MFSD12, MFSD2B, MGAT4B, MICALL2, MIIP, MIR17, MIR18A, MIR19A, MIR19B1, MIR20A, MIR22HG, MIR3143, MIR3188, MIR3648-1,
MIR3651, MIR3652, MIR4258, MIR4479, MIR4651, MIR638, MIR658, MIR9-1, MIR92A1, MKKS, MLEC, MLH1, MLLT1, MMAB, MNMIP1, MNT, MORC3, MORF4L2, MORN1, MORN4, MOSPD3, MPC1, MPC2, MPHOSPH8, MPND,
MPV17L2, MPZL1, MRPL37, MRPL39, MRPL4, MRPL40, MRPL45, MRPS27, MRTFA, MSANTD4, MSMO1, MTCH1, MTFR2, MTMR12, MTMR4, MTOR, MTR, MTRR, MUS81, MVD, MVK, MXD1, MYCBP2, MYH10, MYH9,
MYL12A, MYO9A, MYO9B, N4BP3, NAIF1, NARF, NASP, NBR1, NCDN, NCOA6, NDUFB3, NDUFS7, NEAT1, NECTIN2, NEMP1, NEU1, NF2, NFATC2IP, NFATC4, NFKB2, NFKBIB, NGDN, NIPAL3, NLK, NOL6,
NOL7, NOLC1, NPHP4, NR2C2, NR2F6, NR3C2, NTAN1, NUBP2, NUCKS1, NUDT16, NUMB, NUP54, NUP98, NXT1, OBSL1, OGA, OIP5-AS1, OLMALINC, OPA3, ORC6, ORMDL2, OS9, OSBP, OSBPL2, OTUB2,
OTUD5, OTUD7B, P4HB, PABPN1, PAICS, PAIP2B, PAK4, PAN2, PANK2, PARP3, PBX4, PBXIP1, PC, PCIF1, PCLAF, PCNT, PCNX3, PCSK4, PDE8A, PDIA6, PDLIM7, PDXP, PEX10, PGAP2, PGD,
PGK1, PGP, PHB2, PHF13, PHF14, PHPT1, PHTF2, PIGM, PIK3R3, PIM1, PIN1, PITRM1, PJA2, PKNOX1, PLCL1, PLD6, PLEKHA8, PLEKHG2, PLEKHH3, PLPBP, PLS1, PMF1, PMF1-BGLAP, PMS2P4, PMVK,
PNKD, PNN, PNRC1, PODNL1, POFUT3, POLDIP3, POLG, POLR1A, POLR1D, POLR1E, POLR2I, POLR3A, POR, PPAT, PPFIBP1, PPIA, PPIH, PPM1B, PPOX, PPP1R35, PPP1R3F, PPP2R5A, PPP4R3A, PPP6R1, PPP6R3,
PQBP1, PRADC1, PRDM10, PRDM10-DT, PRDM15, PRDM7, PRDX1, PRELID2, PRELID3A, PRKACA, PRMT1, PRPF40A, PRPF40B, PRPF6, PRR11, PRR14, PRXL2B, PSAT1, PSMA3-AS1, PSMB3, PSMD4, PSME2, PSPH, PTBP1, PTCD2,
PTCD3, PTEN, PTMA, PTOV1, PTP4A2, PTRHD1, PUF60, PURG, PWWP2A, PXMP4, PXT1, PYCR2, PYCR3, QRICH1, QRSL1, R3HDM1, RAB11B, RAB39A, RAB3A, RAB40C, RAB4B, RAB4B-EGLN2, RAB5B, RAD51AP2, RAD51B,
RAD54L, RANBP1, RANBP10, RAP2A, RAP2B, RASSF7, RBM15, RBM27, RBM28, RBM39, RBM8A, RBPJ, RCAN1, RECQL, REEP6, RER1, RERE, RFWD3, RFX1, RFX2, RGL2, RGS2, RGS9BP, RHEB, RHOBTB3,
RHOT1, RHPN1, RILP, RMI1, RMND1, RNF114, RNF13, RNF26, RNF31, RNF34, RNF5P1, RNFT2, RNU11, RNU12, RNU4ATAC, ROGDI, RPL27, RPL3, RPL8, RPLP0, RPN2, RPS19, RPS2, RPS6KA5, RPS7,
RPS8, RRAS, RRBP1, RRP9, RSBN1L, RTBDN, RTN4, RTN4IP1, RUMY1, RUMY2, RUMY4, RUVBL1, RUVBL2, S100A4, SACK1D, SAMD10, SAP130, SAP30L, SAP30L-AS1, SARNP, SBDS, SCAF1, SCAMP1, SCAP, SCARNA13,
SCN9A, SDF2L1, SEC16A, SEC31A, SEL1L, SELENOI, SELENOW, SERHL, SERTAD1, SESN2, SETD1A, SETD5, SF1, SFPQ, SFXN5, SGMS1, SH2B3, SHARPIN, SHC1, SHKBP1, SHPK, SIRT2, SKA2, SLBP, SLC25A25,
SLC25A28, SLC25A42, SLC25A6, SLC26A2, SLC2A8, SLC30A1, SLC35B1, SLC39A1, SLC39A3, SLC39A6, SLC3A2, SLC6A9, SMARCD2, SNAI3-AS1, SNHG1, SNHG10, SNHG9, SNORA57, SNORA78, SNORA84, SNORD25, SNORD26, SNORD27, SNORD28, SNORD43,
SNORD46, SNORD55, SNORD59A, SNRPA, SNRPF, SNX15, SNX17, SNX32, SOCS5, SOS1, SP1, SP2, SPAG7, SPC25, SPRED2, SPRYD3, SPSB3, SPTLC2, SQSTM1, SREBF2, SRFBP1, SRM, SRP9, SRPRA, SSBP2,
SSBP3, SSR3, STAG3L4, STARD4, STAT2, STIP1, STK17A, STK40, STT3A, STX5, SUPT4H1, SUZ12P1, SWI5, SWSAP1, SYF2, SYNRG, SYPL1, SYT5, SYT7, TAF8, TAOK3, TARS1, TBC1D10B, TBCB, TBL1X,
TBX18, TCERG1, TCF3, TCP11L2, TDP1, TDRKH, TEAD2, TEKT4P2, TENT5B, TET1, THAP8, TIGD5, TIMM17A, TIMM17B, TIMM50, TK1, TM9SF2, TMED1, TMEM120A, TMEM160, TMEM205, TMEM38A, TMEM41A, TMEM45A, TMEM45B,
TMEM50B, TMEM52, TMEM53, TMEM60, TMEM64, TMEM94, TMEM97, TMPO, TMUB2, TMX2, TMX2-CTNND1, TNIK, TNRC6B, TOB1, TOB2, TOM1, TOM1L2, TOMM40, TOMM40L, TOP2A, TOR2A, TP53, TPCN1, TPP2, TPR,
TPRA1, TPRN, TPTEP1, TRAF2, TRAFD1, TRAPPC6A, TRAPPC9, TRIM62, TRIM68, TRMT2A, TRNAU1AP, TSC1, TSEN34, TSEN54, TSLIG3C, TSNAXIP1, TTBK2, TTC4, TTC9C, TUBA1C, TUBB4B, TUT7, TXNDC16, TXNL4B, TYK2,
TYW1, UBALD2, UBB, UBC, UBE2B, UBE2I, UBE2T, UBFD1, UBP1, UBXN10, UCP2, UFD1, ULK4, UNG, UROD, USF3, USP16, USP20, USP3, USP5, USP6NL, USP9X, USPL1, UTP18, UVRAG,
UVSSA, VAMP4, VASP, VCP, VEZT, VIRMA, VPS26C, VPS35, VPS45, VPS8, VWDE, WASF2, WASH2P, WBP1, WDR43, WDR62, WDR74, WDR81, WEE1, WHAMM, WIPI1, WNK4, WRAP53, WWOX, WWP1,
XAB2, XPO1, XRCC3, YBX1, YDJC, YIF1A, YJU2, YPEL1, YTHDF2, YWHAQ, ZBTB20, ZBTB3, ZBTB40, ZBTB41, ZBTB5, ZBTB7B, ZCCHC14, ZCCHC24, ZCWPW1, ZDHHC5, ZFAND3, ZFPM1, ZFYVE21, ZMIZ1, ZMYM2,
ZMYM3, ZMYM5, ZMYND8, ZNF140, ZNF143, ZNF174, ZNF184, ZNF195, ZNF239, ZNF3, ZNF451, ZNF467, ZNF500, ZNF524, ZNF526, ZNF555, ZNF556, ZNF564, ZNF574, ZNF595, ZNF626, ZNF628, ZNF646, ZNF668, ZNF669,
ZNF672, ZNF687, ZNF689, ZNF691, ZNF695, ZNF714, ZNF718, ZNF726, ZNF766, ZNF77, ZNF775, ZNF785, ZNF8, ZNF813, ZNF837, ZNF841, ZNRD2, ZRANB3, ZSCAN31, ZSCAN32, ZSWIM1, ZSWIM3, ZSWIM4

Experiment (factor, cell type, genome): SP1 K562 HG19
